Disease: congenital myopathy 2C
Species: Xenopus tropicalis
Database: Alliance of Genome Resources disease annotations
Description: A congenital myopathy that is characterized by severe congenital weakness usually resulting in death from respiratory failure in the first year or so of life and that has material basis in heterozygous mutation in the ACTA1 gene on chromosome 1q42. Heterozygous mutation in the ACTA1 gene can also cause autosomal dominant typical congenital myopathy-2A (CMYP2A). Biallelic mutation in the ACTA1 gene causes autosomal recessive severe infantile congenital myopathy-2B (CMYP2B).
Identifier: DOID:0081340
Synonyms: autosomal dominant severe infantile congenital myopathy 2C; CMYO2C; CMYP2C
Parent terms: is a autosomal dominant disease; is a congenital myopathy
Evidence codes: IEA electronic annotation

Associated genes (2):
- acta1 (actin, alpha 1, skeletal muscle): implicated via orthology, IEA based on ACTA1 (Hsa)
- MGC75582 (MGC75582, possible similarity to act2): implicated via orthology, IEA based on ACTA1 (Hsa)
